Compound: lansoprazole
Species: Homo sapiens
Database: DSigDB
Evidence: PubChem bioassay activity

Targets (21):
- PLK1 (polo like kinase 1): Potency 26.6795 uM
- MAPT (microtubule associated protein tau): Potency 15.8489 uM; Potency 19.9526 uM; Potency 25.1189 uM; Potency 28.1838 uM
- GFER (growth factor, augmenter of liver regeneration)
- RGS4 (regulator of G protein signaling 4): Potency 16.8336 uM
- MCL1 (MCL1 apoptosis regulator, BCL2 family member)
- RAB9A (RAB9A, member RAS oncogene family): Potency 3.9811 uM
- VDR (vitamin D receptor): Potency 25.1189 uM; Potency 44.6684 uM
- PHOSPHO1 (phosphoethanolamine/phosphocholine phosphatase 1): IC50_Mean 0.434 uM
- NPC1 (NPC intracellular cholesterol transporter 1): Potency 2.8184 uM
- CYP2C19 (cytochrome P450 family 2 subfamily C member 19): Potency 0.1 uM; Potency 1.2589 uM
- AHR (aryl hydrocarbon receptor): Potency 4.2163 uM; AhR Potency (uM) 5.01111 uM; AhR Potency (uM) 7.99696 uM; Potency 19.3312 uM
- BAZ2B (bromodomain adjacent to zinc finger domain 2B): Potency 35.4813 uM
- CYP1A2 (cytochrome P450 family 1 subfamily A member 2)
- CYP2D6 (cytochrome P450 family 2 subfamily D member 6 (gene/pseudogene)): Potency 31.6228 uM
- EHMT2 (euchromatic histone lysine methyltransferase 2): Potency 0.2818 uM; Potency 0.5024 uM; Potency 6.7016 uM
- ALOX15 (arachidonate 15-lipoxygenase): Potency 25.1189 uM
- CYP3A4 (cytochrome P450 family 3 subfamily A member 4): Potency 15.8489 uM; Potency 25.1189 uM
- TDP1 (tyrosyl-DNA phosphodiesterase 1): Potency 10.3225 uM
- NFE2L2 (NFE2 like bZIP transcription factor 2): Potency 8.412 uM; Ratio Potency (uM) 10.5901 uM; Ratio Potency (uM) 21.6899 uM
- PPARG (peroxisome proliferator activated receptor gamma)
- PRMT1 (protein arginine methyltransferase 1)
